maltose transport complex
Pseudomonas aeruginosa PAO1, Gene Ontology annotations

Protein complex facilitating ATP-dependent maltose transport through inner cell membrane (periplasm to cytoplasm) in Gram-negative bacteria. In E. coli the system is composed of a periplasmic maltose-binding protein (MBP), two integral membrane proteins, MalF and MalG, and two copies of the cytoplasmic ATP-binding cassette MalK.

Identifier: GO:1990060
Synonyms: maltose ABC transporter complex; maltose ATP-binding cassette transporter complex
Parent terms: is a ATP-binding cassette (ABC) transporter complex
Aspect: cellular component
Evidence codes: IBA biological aspect of ancestor

Genes annotated directly (1):
- PA2341 (maltose ABC transporter ATP-binding protein): part of, IBA
